GO term: negative regulation of emericellin biosynthetic process
Species: Aspergillus nidulans FGSC A4
Database: Gene Ontology annotations
Description: Any process that stops, prevents or reduces the frequency, rate or extent of emericellin biosynthetic process.
Identifier: GO:1900835
Synonyms: down regulation of emericellin biosynthetic process; down-regulation of emericellin biosynthetic process; downregulation of emericellin biosynthetic process
Parent terms: is a negative regulation of xanthone-containing compound biosynthetic process; is a negative regulation of secondary metabolite biosynthetic process; is a regulation of emericellin biosynthetic process
Regulates: negatively regulates emericellin biosynthetic process
Aspect: biological process
Evidence codes: IMP mutant phenotype

Genes annotated directly (1):
- napA: acts upstream of or within, IMP PMID:23154967
